Organism: Caenorhabditis elegans
Source: WormEnrichr library GO Biological Process GeneRIF
Set type: genes linked to the term through PubMed papers that mention both

Genes (36):
- ced-3 (Cell death protein 3 subunit p17)
- ced-4 (Cell death protein 4)
- ceh-22 (Homeobox domain-containing protein;Homeobox protein ceh-22)
- glrx-10 (Glutaredoxin-1)
- hda-1 (Histone deacetylase 1)
- hif-1 (Hypoxia-inducible factor 1;PAS domain-containing protein)
- hst-3.1 (Sulfotransferase domain-containing protein)
- hst-3.2 (Sulfotransferase domain-containing protein)
- htz-1 (Histone H2A.V)
- ire-1 (Serine/threonine-protein kinase;non-specific serine/threonine protein kinase)
- kal-1 (WAP-type 'four-disulfide core)
- lin-1 (ETS domain-containing protein)
- lrk-1 (Leucine-rich repeat serine/threonine-protein kinase 1)
- mab-5 (Homeobox protein mab-5)
- mex-5 (Zinc finger protein mex-5)
- morc-1 (ATPase morc-1)
- mtcu-1 (TrmE-type G domain-containing protein)
- mtcu-2 (Protein MTO1 homolog, mitochondrial)
- mttu-1 (putative mitochondrial tRNA-specific 2-thiouridylase 1)
- mys-1 (Histone acetyltransferase Tip60 homolog)
- mys-2 (Histone acetyltransferase)
- nduf-7 (putative NADH dehydrogenase)
- nos-1 (Nanos-type domain-containing protein)
- nos-2 (Nanos-type domain-containing protein)
- nrde-1 (Dynein regulatory complex subunit 7;SWIM-type domain-containing protein)
- nrde-2 (Nuclear exosome regulator NRDE2)
- nrde-3 (Nuclear RNAi defective-3 protein)
- nrde-4 (ANK_REP_REGION domain-containing protein)
- rfl-1 (NEDD8-activating enzyme E1 catalytic subunit)
- rpb-2 (DNA-directed RNA polymerase II subunit RPB2)
- rtcb-1 (RNA-splicing ligase RtcB homolog)
- sig-7 (Peptidyl-prolyl cis-trans isomerase sig-7)
- skn-1 (BZIP domain-containing protein;Protein skinhead-1)
- sumv-1 (Protein sumv-1)
- tpst-1 (Protein-tyrosine sulfotransferase A)
- xnd-1 (X chromosome NonDisjunction factor)

Gene set: RNA modification (GO:0009451)
